Organism: Homo sapiens
Source: Enrichr library Rummagene signatures
Set type: gene sets mined from supplementary tables of open-access papers
Resource: https://rummagene.com/

Labelled up (74):
AP5Z1, APOBEC3B, APOBEC3D, APOBEC3F, APOBEC3G, APOBEC3H, ATXN2, BCL7B, CCNE1, DDI2, DHX58, EDF1, EED, EEF2K, GBP1, GBP2, GBP3, HCLS1, IFIT1, IFIT1B, IFIT3, KHNYN, LIG1, LIPA, MAP2K2,
METTL17, MTDH, MX1, MX2, NAPB, NCAPG, NMI, NSMCE2, NT5C3A, NT5DC1, NUFIP2, NUMB, PCMT1, PDCL3, PDIA3, PRKD2, PSME4, PTPRF, RAB3IP, RAB4B, RNF213, RPN2, SAMHD1, SEC23B, SIGLEC1,
SIGLEC24P, SIGLECL1, SLC1A5, SLC35A2, SLC43A2, SMARCD2, SMC4, SRPRA, STAT1, STRN, TACC3, TK1, TRAPPC13, TRIP11, UBAP1, UBE2C, USP18, USP41P, UVRAG, VAMP5, WARS1, YIF1B, ZC3HAV1, ZNRD2

Gene list: PMC7981264-NIHMS1666748-supplement-1666748 Supp Data9.xlsx-Terms With Genes Up Grade OV-Symbol
Study: PMC7981264
